Set: Caffeic acid phenethyl ester CTD 00002352
Species: Homo sapiens
Database: Enrichr library DSigDB
Set type: genes related to a drug: targets, kinase assay hits, perturbation signatures and literature links
Resource: http://tanlab.ucdenver.edu/DSigDB/DSigDBv1.0/

Genes (59):
- CCNB1 (cyclin B1)
- ABCC1 (ATP binding cassette subfamily C member 1 (ABCC1 blood group))
- BCAR1 (BCAR1 scaffold protein, Cas family member)
- JUN (Jun proto-oncogene, AP-1 transcription factor subunit)
- MTOR (mechanistic target of rapamycin kinase)
- TNFRSF10B (TNF receptor superfamily member 10b)
- PTK2 (protein tyrosine kinase 2)
- GFER (growth factor, augmenter of liver regeneration)
- BIRC2 (baculoviral IAP repeat containing 2)
- AHR (aryl hydrocarbon receptor)
- SMN2 (survival of motor neuron 2, centromeric)
- CD14 (CD14 molecule)
- ALOX15 (arachidonate 15-lipoxygenase)
- MAPT (microtubule associated protein tau)
- TNFRSF10A (TNF receptor superfamily member 10a)
- IFNG (interferon gamma)
- NFKB2 (nuclear factor kappa B subunit 2)
- TYR (tyrosinase)
- NFKB1 (nuclear factor kappa B subunit 1)
- RELA (RELA proto-oncogene, NF-kB subunit)
- CDK1 (cyclin dependent kinase 1)
- ATAD5 (ATPase family AAA domain containing 5)
- CDKN1A (cyclin dependent kinase inhibitor 1A)
- CXCL8 (C-X-C motif chemokine ligand 8)
- EDN1 (endothelin 1)
- TDP1 (tyrosyl-DNA phosphodiesterase 1)
- RPS6KA2 (ribosomal protein S6 kinase A2)
- SMN1 (survival of motor neuron 1, telomeric)
- KCNK3 (potassium two pore domain channel subfamily K member 3)
- NFE2L2 (NFE2 like bZIP transcription factor 2)
- HMOX1 (heme oxygenase 1)
- KDM4E (lysine demethylase 4E)
- HSP90AA1 (heat shock protein 90 alpha family class A member 1)
- TP53 (tumor protein p53)
- CCL2 (C-C motif chemokine ligand 2)
- PAFAH1B2 (platelet activating factor acetylhydrolase 1b catalytic subunit 2)
- PLA2G2A (phospholipase A2 group IIA)
- RARA (retinoic acid receptor alpha)
- ALOX15B (arachidonate 15-lipoxygenase type B)
- ITGAM (integrin subunit alpha M)
- TGFB2 (transforming growth factor beta 2)
- BAX (BCL2 associated X, apoptosis regulator)
- TNF (tumor necrosis factor)
- STK33 (serine/threonine kinase 33)
- CCND1 (cyclin D1)
- BIRC3 (baculoviral IAP repeat containing 3)
- EHMT2 (euchromatic histone lysine methyltransferase 2)
- HSD17B10 (hydroxysteroid 17-beta dehydrogenase 10)
- GLS (glutaminase)
- CCNE1 (cyclin E1)
- IL18 (interleukin 18)
- IL2 (interleukin 2)
- IL1A (interleukin 1 alpha)
- NOX4 (NADPH oxidase 4)
- VCAM1 (vascular cell adhesion molecule 1)
- XIAP (X-linked inhibitor of apoptosis)
- CDK2 (cyclin dependent kinase 2)
- CEBPE (CCAAT enhancer binding protein epsilon)
- KDM4A (lysine demethylase 4A)
